Organism: Homo sapiens
Source: LncTarD

Positively regulated targets (1):
- NKX2-5 (NK2 homeobox 5): Congenital heart defects, transcriptional regulation, cell differentiation(+);cell proliferation(+); PMID 34755591

Negatively regulated targets (3):
- HAND2 (heart and neural crest derivatives expressed 2): Congenital heart defects, cell differentiation(+);cell proliferation(+); PMID 34755591
- ISL1 (ISL LIM homeobox 1): Congenital heart defects, cell differentiation(+);cell proliferation(+); PMID 34755591
- TBX2 (T-box transcription factor 2): Congenital heart defects, cell differentiation(+);cell proliferation(+); PMID 34755591

Regulator (lncRNA or gene): Moshe
